Organism: Rattus norvegicus
Source: Rat Genome Database disease ontology annotations
Evidence codes: ISO sequence orthology

Genes annotated directly (1):
- Nog (noggin): ISO from CTD; ISO from OMIM; ISO from ClinVar PMID:10080184; 1 more

Disease: tarsal-carpal coalition syndrome
A dysostosis that is characterized by fusion of the carpals, tarsals, and phalanges, short first metacarpals causing brachydactyly; and humeroradial fusion.
Identifier: DOID:0050789
Synonyms: NOG-related symphalangism spectrum disorder; TCC
Parent terms: is a autosomal dominant disease; is a syndactyly; is a synostosis; is a ankylosis; is a auditory system disease; is a Congenital Foot Deformities; is a Congenital Hand Deformities; is a hyperopia
